# GOBP_SENSORY_PERCEPTION_OF_LIGHT_STIMULUS

Organism: Mus musculus
Source: MSigDB 2026.2.Mm, GO biological process

sensory perception of light stimulus

Members (147):
Abca4, Adgrv1, Atf6, Atp8a2, Bbs1, Bbs10, Bbs2, Best1, Cabp1, Cabp2, Cabp4, Cabp5, Cacna1f, Cacna2d4, Cacnb2, Cacnb4, Ccdc66, Cdh23, Cep250, Cfh, Chrnb2, Cln5, Cln6, Cln8, Clrn1,
Cnga1, Cnga3, Cngb1, Cngb3, Col11a1, Col1a1, Col2a1, Crb1, Cryaa, Cryba1, Cryba2, Cryba4, Crybb1, Crybb2, Crybb3, Crybg3, Cryga, Crygb, Crygc, Crygd, Cryge, Crygf, Crygn, Crygs, Dnajc19,
Dram2, Elfn1, Epas1, Gabrr2, Gja10, Gja3, Gjc1, Gjd2, Glra1, Glrb, Gnat1, Gnat2, Gnat3, Gpatch11, Gpr179, Gprc5c, Grk1, Grm6, Guca1a, Guca1b, Gucy2e, Gucy2f, Hsf4, Impg1, Impg2,
Kcnj10, Kcnk9, Lamb2, Lamc3, Lrit1, Lrit3, Lypd6, Mfrp, Mip, Myo5a, Myo7a, Ndufs4, Nob1, Nr2e1, Nxnl2, Nyx, Olfm2, Opa1, Opa3, Opn1mw, Opn1sw, Opn4, Opn5, Pax6, Pcare,
Pcdh15, Pdcl, Pde6a, Pde6b, Pde6c, Pde6d, Pde6g, Pde6h, Ppt1, Prcd, Prph2, Rab28, Rbp4, Rcvrn, Rd3, Rdh10, Rdh11, Rdh12, Rdh8, Reep6, Rgr, Rgs9bp, Rho, Rom1, Rpe65,
Rpgr, Rpgrip1, Rrh, Rs1, Sema5a, Sema5b, Slc24a1, Slc38a8, Slc4a10, Slc4a7, Slitrk6, Sox14, Th, Trpm1, Tulp1, Ush1c, Ush1g, Ush2a, Vsx1, Wfs1, Whrn, Zic2

Exact source: GO:0050953
